hyperpigmentation
Mus musculus (genes given as human orthologs), Harmonizome dataset MPO Gene-Phenotype Associations

excess of pigment in any or all tissues or a part of a tissue (Mammalian Phenotype Ontology, MP_0001188)

Link: http://www.informatics.jax.org/searches/Phat.cgi?id=MP:0001188
Set type: phenotype
Association: gene-phenotype associations from phenotyping studies of knockout mice
Measurement: association by various assays depending on phenotype

Genes (21):
- RUNDC1 (RUN domain containing 1)
- EGFR (epidermal growth factor receptor)
- ACD (ACD shelterin complex subunit and telomerase recruitment factor)
- RPS19 (ribosomal protein S19)
- MDM4 (MDM4 regulator of p53)
- CBL (Cbl proto-oncogene)
- KIT (KIT proto-oncogene, receptor tyrosine kinase)
- RPL27A (ribosomal protein L27a)
- MDM2 (MDM2 proto-oncogene)
- GNAQ (G protein subunit alpha q)
- KRT9 (keratin 9)
- GNA11 (G protein subunit alpha 11)
- PRKDC (protein kinase, DNA-activated, catalytic subunit)
- KRT2 (keratin 2)
- DRD2 (dopamine receptor D2)
- KITLG (KIT ligand)
- MC1R (melanocortin 1 receptor)
- KRT1 (keratin 1)
- RPS20 (ribosomal protein S20)
- GRM1 (glutamate metabotropic receptor 1)
- TP53 (tumor protein p53)
